Set: GENERAL COGNITIVE ABILITY
Species: Homo sapiens
Database: Enrichr library GWAS Catalog 2025
Set type: genes mapped to variants associated with a trait
Resource: https://www.ebi.ac.uk/gwas

Genes (180):
ABCF1 ABT1 AFF3 AFG1L AKAP6 ANAPC4 ANKRD45 AP1G1 ARFGEF2 ARHGAP27 ARMH3 ARPP21 ATXN1 AUTS2 BANK1 BCL11A BRWD1 BSN BTN2A1 BTN2A2 BTN3A1 BTN3A2 CADM2 CALN1 CAMK2N1
CAMKV CCT7 CD180 CDH4 CDH8 CDHR4 CDKAL1 CEP192 CLCN2 CLN3 COL16A1 CPEB1 CPN1 CSE1L CYB561D1 CYP2D7 DCC DCDC2 DESI1 DLL4 DPP4 DYSF EIF2B5 ELAVL2 ELOVL3
ERG ERLIN1 ESRRG EXOC4 EXT1 FA2H FAM193A FAM43B FGF8 FLOT1 FOXH1 FOXN3 FOXO3 FOXO6 FOXP1 GADD45G GATAD2B GBF1 GCC1 GMPR GNAT1 GPD2 H1-4 H2BC15 H2BC5
HBEGF HCRTR1 HMGN4 HSF5 IL27 IP6K1 IP6K2 ITIH1 JMJD1C KALRN KCNH7 KCNJ3 KLHL2 KMT2D LARGE1 LDB1 LONRF2 MACROD2 MAPT MEF2C MGAT3 MTCH2 MYBPHL MYLK NAV2
NEGR1 NICN1 NISCH NKIRAS1 NMNAT2 NOTO NPIPB8 NR1D2 NT5DC2 OR5V1 PBRM1 PCGF3 PDE4D PEF1 PHACTR3 PHF20 PITX3 PKD1L3 PLEKHG7 POM121L2 PPA2 PPP3R1 PREX1 PRKD1 PSMA5
PTPRF PTPRO PURG RAB21 RAI1 RALYL RBFOX1 RBL2 RBM6 RECQL4 RHOA RNF39 SAXO2 SBK1 SEMA3F SEPTIN3 SFMBT1 SGCZ SGF29 SH2B1 SLC17A1 SLC22A23 SLC39A8 SLC4A10 SND1
SNX29 SP4 SPPL2A SREBF2 SREK1IP1 SRPK2 ST3GAL3 STAU1 STIMATE STIMATE-MUSTN1 SULT1A1 SYT1 TANK TET2 TINAGL1 TLR9 TMBIM6 TNRC6A TRIM26 TRIM37 TSNARE1 TTBK1 WDR82 WNT3 XPO4
ZFTRAF1 ZMIZ2 ZNF335 ZNFX1 ZSWIM6
